# medium-chain fatty-acyl-CoA metabolic process (GO:0036112)

Organism: Homo sapiens
Source: miEAA, GO Annotations indirect mature

microRNAs (32):
hsa-miR-18a-3p, hsa-miR-6847-5p, hsa-miR-6844, hsa-miR-526b-5p, hsa-miR-8055, hsa-miR-216b-5p, hsa-miR-374a-5p, hsa-miR-6758-3p, hsa-miR-6807-5p, hsa-miR-142-3p, hsa-let-7a-2-3p, hsa-miR-4320, hsa-let-7g-3p, hsa-miR-3191-5p, hsa-miR-4797-5p, hsa-miR-3120-5p, hsa-miR-3615, hsa-miR-7110-3p, hsa-miR-484, hsa-miR-6895-3p, hsa-miR-6817-3p, hsa-miR-6873-3p, hsa-miR-324-5p, hsa-miR-593-3p, hsa-miR-374b-5p,
hsa-miR-6818-3p, hsa-miR-6888-3p, hsa-miR-3184-3p, hsa-miR-218-2-3p, hsa-miR-4742-3p, hsa-miR-6812-3p, hsa-miR-5571-5p
